Transcription factor: IRF9 (interferon regulatory factor 9)
Species: Homo sapiens
Database: ChEA3 tissue library, innate immunity
Content: genes co-expressed with the factor in samples of this tissue

Co-expressed genes (300):
IRF2, FBXO6, UBE2L6, TINF2, PARP11, PSMB9, PSMB8, EPSTI1, HLA-F, SP100, XAF1, OSER1, TICAM2, TRIP4, HLA-E, RBCK1, STAT2, IL15, VRK2, TAP1, CGAS, PHF11, PARP9, SP110, TRAFD1,
ETV7, CARINH, ACOT9, OAS1, STX17, SHFL, RP11-686D22.7, TRIM21, LAP3, CASP4, RTCB, TTC22, ADPRS, BATF2, RP11-705C15.2, CECR7, SP140L, SP140, RHOH, TRIM69, DTX3L, PARP14, IFI35, GBP2, RP11-79D8.2,
AIM2, DYNLT1, TRMO, MTG1, RBM23, PLSCR1, CD40, GSDMD, ZNFX1, LYSMD2, CASP10, DHX58, ZNF200, IFI44, TDRD7, PNPT1, WFDC2, MX2, TRIM22, TSG101, PML, RIPK2, IFIT5, SLC35H1, IL10RA,
ADPRM, N4BP2L1, JAK3, APOBEC3G, GTF2B, BAK1, KAT5, IL15RA, XXBAC-BPG111L9.11, SACK1E, MIS12, IRF1, SAMSN1, NUBP1, ISG20, RTP4, SLC31A2, GIMAP2, IL7, POLR3C, FMO1, PRXL2C, CTNNBL1, STAT3, CDYL2,
KTI12, SLFN12, TMEM140, RNF114, HERC6, PTPN2, TRIM26, RMC1, APOBEC3F, CASP7, TREX1, LAX1, TRADD, SLC50A1, CMPK2, ZAR1L, NKX3-1, NLRC5, C10orf143, ARID5A, GPR132, PSMA3, RP11-217O12.1, PABIR3, TRIM5,
OAS2, HELZ2, RBM7, CMAHP, IL2RA, ZNF79, IFIH1, ZC3H10, PARP12, TBPL1, PDE4B, GBP1P1, SFR1, CNP, ANKK1, XXBAC-BCX360G3.2, XXBAC-BPG554J19.2, IL12RB1, TBCCD1, RNF19B, STAT4, APOL2, MRPS10P1, FBXO7, IFIT3,
MTND4LP30, FTH1P24, NMI, PTPN1, PLEKHG7, NPM1P29, AZI2, RP5-860F19.8, CTD-2186M15.1, PSME1, RP11-118B18.3, DUX4L18, RP13-580B18.1, CTB-55P19.1, CTC-394G3.1, HCG4P11, OR5T1, PSME2, BOLA3P2, RP11-175I17.6, FAM25EP, UBA7, KLF2P1, RP11-397G17.1, ZNF230,
MOV10, RP11-261B23.2, RP11-96C23.12, MTND2P6, AP000445.1, ACOX3, GBP4, RIGI, STOML1, SETP16, RAP1AP, DCP1A, RHEBL1, CYRIA, PIGHP1, NAPA, MRPL44, BLZF1, CD274, PMCHL1, LBX2, PRR9, TMEM202, SWT1, SLIRP-OT1,
PARP10, TNFSF13B, BTN2A1, APOL1, ORAI2, SUDS3P1, AC007919.18, MCOLN2, AAR2, FASTKD3, ANXA7, UBOX5, SOCS1, RP11-49C9.2, MICB, C3orf38, SCNN1G, APOBEC2, RP11-411B10.4, STK17A, NSUN5, TRAF1, TRAF3IP2, HESX1, ZNF410,
DDX60, CHRNB1, CCN6, GOSR2, HSCB, RP13-395E19.4, RELA, SAT1, BLVRA, RP3-425C14.6, TRMT44, APOL6, SERPINB9, RP11-1378G18.1, AC243756.1, XXBAC-BPG541D20.6, SI, ANKRD22, TNFAIP8, RFC2, DAPP1, USP18, SLC41A2, HLA-L, RP11-231C14.6,
PTGIR, SYTL3, MAT2B, AC067945.3, PDGFRL, CMTR1, AD000671.6, AC005752.10, TRIM38, CD48, MASTL, RUBCN, TANK, TRIM34, SLC30A2, RIPK3, RP4-675G8.3, ARMH3, RP11-75L1.2, FCRL3, RP11-727A23.1, NR6A1, RP11-567M21.3, RCSD1, DUSP22,
ORMDL2, SLAMF7, NAPSA, MAGEA10, HERC5, NOX1, CCR5, RFTN1, ABTB2, ABI1, AKR1D1, HAPLN3, PLGRKT, TMEM106A, MX1, BTN3A3, SNX15, SETP22, KIN, GTF3C3, RP11-606M12.1, ABT1, OAS3, ZNF257, TFG
